Organism: Saccharomyces cerevisiae S288C
Source: Gene Ontology annotations
Aspect: biological process
Evidence codes: IBA biological aspect of ancestor; IGI genetic interaction; IMP mutant phenotype

Genes annotated directly (3):
- THI72 (thiamine transporter): involved in, IGI with THI7 PMID:24778186; IGI with NRT1 PMID:24778186; IBA
- NRT1 (nicotinamide riboside transporter): involved in, IMP PMID:24778186; IBA
- THI7 (thiamine transporter THI7): involved in, IGI with NRT1 PMID:24778186; IGI with THI72 PMID:24778186; IBA

GO term: 5-amino-1-ribofuranosylimidazole-4-carboxamide transmembrane transport
The process in which 5-amino-1-ribofuranosylimidazole-4-carboxamide is transported across a membrane.
Identifier: GO:1903088
Parent terms: is a azole transmembrane transport; is a carbohydrate derivative transport
